KLF transcription factors (KLF)
Homo sapiens, HGNC gene groups

The Kruppel-like family of transcription factors (KLFs) are a set of zinc finger DNA-binding proteins that regulate gene expression. References: PMID:15820306.

Identifier: HGNC group 624

Members (18):
KLF1, KLF10, KLF11, KLF12, KLF13, KLF14, KLF15, KLF16, KLF17, KLF18, KLF2, KLF3, KLF4, KLF5, KLF6, KLF7, KLF8, KLF9
